Organism: Homo sapiens
Source: Human Phenotype Ontology gene annotations

Genes with this phenotype in their diseases (4):
- SALL1 (spalt like transcription factor 1): Townes-Brocks syndrome 1 (OMIM:107480)
- HYLS1 (HYLS1 centriolar and ciliogenesis associated): hydrolethalus syndrome 1 (OMIM:236680, 50%)
- PHGDH (phosphoglycerate dehydrogenase): Neu-Laxova syndrome 1 (OMIM:256520)
- DACT1 (dishevelled binding antagonist of beta catenin 1): Townes-Brocks syndrome 2 (OMIM:617466, 1/2)

Phenotype: Bifid uterus
The presence of a bifid uterus.
Identifier: HP:0000136
Parent terms: is a Abnormal uterus morphology
